cfa-miR-222
Canis lupus familiaris, miRDB v6.0

Method: targets predicted by MirTarget, scored from 50 to 100; a score above 80 is most likely real

Predicted targets, score 80 to 90 (47):
- PCMTD1 (protein-L-isoaspartate (D-aspartate) O-methyltransferase domain containing 1)
- MIER3 (MIER family member 3)
- SCAI (suppressor of cancer cell invasion)
- LOC102155960 (zinc finger protein 577-like)
- RUFY3 (RUN and FYVE domain containing 3)
- PLEKHA5 (pleckstrin homology domain containing A5)
- TSPAN13 (tetraspanin 13)
- THAP5 (THAP domain containing 5)
- PHACTR4 (phosphatase and actin regulator 4)
- SESN3 (sestrin 3)
- MIDN (midnolin)
- SGCE (sarcoglycan epsilon)
- AIDA (axin interactor, dorsalization associated)
- FOXN2 (forkhead box N2)
- DGKG (diacylglycerol kinase gamma)
- VASH1 (vasohibin 1)
- DCUN1D4 (defective in cullin neddylation 1 domain containing 4)
- LOC106557476 (tubulin alpha-1A chain)
- PPIL4 (peptidylprolyl isomerase like 4)
- TMT1A (thiol methyltransferase 1A)
- PPP1R17 (protein phosphatase 1 regulatory subunit 17)
- RBM4B (RNA binding motif protein 4B)
- RPF1 (ribosome production factor 1 homolog)
- SLCO1A2 (solute carrier organic anion transporter family member 1A2)
- PPP3R1 (protein phosphatase 3 regulatory subunit B, alpha)
- ATXN1 (ataxin 1)
- PLCL2 (phospholipase C like 2)
- ATOSA (atos homolog A)
- RRM2B (ribonucleotide reductase regulatory TP53 inducible subunit M2B)
- BRWD3 (bromodomain and WD repeat domain containing 3)
- NAP1L5 (nucleosome assembly protein 1 like 5)
- AGBL3 (AGBL carboxypeptidase 3)
- FMR1 (Fragile X messenger ribonucleoprotein 1)
- LOC479185 (zinc finger protein 25)
- SUN2 (Sad1 and UNC84 domain containing 2)
- CEP97 (centrosomal protein 97)
- GLDC (glycine decarboxylase)
- PRPF18 (pre-mRNA processing factor 18)
- DPP8 (dipeptidyl peptidase 8)
- SAR1A (secretion associated Ras related GTPase 1A)
- DCUN1D1 (defective in cullin neddylation 1 domain containing 1)
- VAPB (VAMP associated protein B and C)
- SYBU (syntabulin)
- NDST3 (N-deacetylase and N-sulfotransferase 3)
- EIF3J (eukaryotic translation initiation factor 3 subunit J)
- BTG2 (BTG anti-proliferation factor 2)
- CD69 (CD69 molecule)

Predicted targets, score 90 to 100 (23):
ADAM22, ARF4, C34H3orf70, DCAF12, DDIT4, FNDC3A, GABRG1, GNAI3, HECTD2, HMBOX1, HNRNPH3, HRH1, IRX5, LOC102156157, MAPK6, NAA25, PAIP1, RFX7, RIMS3, RO60, TCF12, TMCC1, WDR35

Transcript models since retired from RefSeq, score 80 or more (105):
XM_014114423, XM_005635783, XM_014110095, XM_014121575, XM_005641620, XM_014110429, XM_014109497, XM_005640935, XM_536310, XM_014121574, XM_014108665, XM_014121946, XM_005638423, XM_014108670, XM_535028, XM_005632156, XM_005622561, XM_532230, XM_014121570, XM_005638426, XM_014115688, XM_005628873, XM_014110563, XM_536371, XM_005637074,
XM_014121000, XM_014118799, XM_005640258, XM_014112716, XM_005635784, XM_014121001, XM_014118801, XM_014111710, XM_014113101, XM_014117068, XM_014108667, XM_536590, XM_014113433, XM_014121572, XM_541226, XM_546261, XM_005628184, XM_005617705, XM_003639115, XM_014113103, XM_014107537, XM_014113434, XM_014110864, XM_862860, XM_014110567,
XM_005628466, XM_014108671, XM_014113435, XM_005630164, XM_014121576, XM_014111149, XM_014113492, XM_545352, XM_014108664, XM_014107540, XM_014107744, XM_014109432, XM_014121948, XM_532310, XM_538906, XM_005637072, XM_003433916, XM_014107538, XM_005637077, XM_534592, XM_014113686, XM_005618773, XM_005619841, XM_005641621, XM_014110564,
XM_847746, XM_005635660, XM_536581, XM_535940, XM_005639913, XM_005638449, XM_014108666, XM_014113102, XM_014107539, XM_014118510, XM_014113432, XM_014121949, XM_003431985, XM_005620196, XM_014110087, XM_014121569, XM_014109582, XM_014108668, XM_014118800, XM_005638450, XM_005617404, XM_014110566, XM_005628465, XM_005628183, XM_844554,
XM_014121947, XM_014109430, XM_014110079, XM_532322, XM_005638451
